MH1 domain binding (GO:0035501)
Rattus norvegicus, miEAA, GO Annotations indirect mature

microRNAs (1):
rno-let-7d-3p
